Organism: Bos taurus
Source: Gene Ontology annotations
Aspect: biological process
Evidence codes: IEA electronic annotation; IMP mutant phenotype

Genes annotated directly (3):
- GPR137 (G protein-coupled receptor 137): involved in, IMP PMID:31173907
- CCDC134 (coiled-coil domain containing 134): involved in, IEA
- SIX2 (SIX homeobox 2): involved in, IEA

Further genes annotated to more specific terms (58):
SMAD2 SLC8A1 STATH PTH KREMEN2 BMPR2 BMPR1B NELL1 FZD9 WNT4 GPM6B ISG15 TFAP2A GDF10 ANKH CYP27B1 PTK2B GREM1 TMEM53 SGMS2 LRP4 MEF2C HIF1A BMP6 AHSG
DDR2 RFLNB NBR1 BMP2K MGP TWIST1 ENPP1 NOTCH1 ACVR1B DLK1 ECM1 SRGN FBN2 SLC20A2 SMAD7 S1PR1 PKDCC BGLAP LTF SMAD3 A0AAF6ZDH4 KL FGF23 ACTN3 BMP7
BMP3 OSR1 CHSY1 BMP4 PTN WNT5A ALOX5 SOX9

GO term: regulation of ossification
Any process that modulates the frequency, rate or extent of ossification, the formation of bone or of a bony substance or the conversion of fibrous tissue or of cartilage into bone or a bony substance.
Identifier: GO:0030278
Synonyms: regulation of bone biosynthesis; regulation of bone formation
Parent terms: is a regulation of multicellular organismal process
Regulates: regulates ossification
Child terms with annotated genes: negative regulation of ossification (22); regulation of bone mineralization (42); positive regulation of ossification (24)
